Gene list: PROPORTION OF ACTIVATED MICROGLIA (INFERIOR TEMPORAL CORTEX)
Species: Homo sapiens
Database: Enrichr library GWAS Catalog 2025
Set type: genes mapped to variants associated with a trait
Resource: https://www.ebi.ac.uk/gwas

Genes (30):
SUCLA2 MED4 DDOST CTH ADGRA3 EMSY SLC16A1 TFEC PLA2R1 MTRF1 CTNNA2 PINK1 CDA GPR68 GPR17 PPP4R3A RPS6KA5 KIF17 NUDT15 BAZ2B ITGB6 PLB1 MUL1 NMNAT3 CCDC88C
SLC8A1 LY75-CD302 LRRC32 LY75 CAV1
